Organism: Homo sapiens
Source: ChEA3 tissue library, adipose
Content: genes co-expressed with the factor in samples of this tissue

Co-expressed genes (300):
POLR1E WDR3 PLA2G10 TMX2P1 SLC39A9 ASCC3 FBXO46 EEF1A1P22 ROS1 CLPB SLC25A52 FDXR SACK1A XPNPEP1 OLAH RAP1GDS1 ZNF3 AFG3L2 YARS2 TP53RK GBE1 NUDT4B NUDT4P2 ZNF132 ERCC8
ZNF79 DNAI3 CCDC134 RPS3AP6 PKD2L1 UGT1A4 KLHL18 MRPL30 CYCSP45 HSPA8P8 ATP5F1AP2 LRBA AL513412.1 SEC23A NCR3LG1 STARD7 STK26 SELENOI FOCAD RBMXL1 BZW1P2 LARS2 PRORP RP11-771F20.1 ULBP3
SUMO1P3 PIGN FASTKD5 INTS13 HSPA8P9 MRPS30 HEATR3 RPS3AP49 AL109923.1 AASDH ADORA2BP1 PPEF2 NDUFB1 FAM151A SFXN1 RP11-613M10.8 ACSF2 ABCE1 FBXO22 GEMIN2 DAOA DDX31 MARS2 RPS3AP44 CTD-3138B18.4
C5orf63 IARS1 C1QBP CDKN1A CCNG1 GCAT TRIM35 RP11-557J10.3 PNPO PDSS1 RP3-522P13.1 RP11-500M8.7 RP11-80H5.5 RARS1 RPP40 CTB-1048E9.7 FCRLB PANK1 NUGGC HSPA8P7 CCT3 SRPRB WDR74 MRPS27 SLC19A2
TMEM135 RP11-234B24.6 SLC25A51 MDM2 PAFAH1B2 GATC ZNF229 SMG8 FCRLA SLC2A14 HACD1 VANGL1 RP11-598P20.3 CYP51A1 CTC-260F20.3 RP11-1012A1.4 EARS2 AEN NECAP1 ATP5F1EP2 GTPBP8 CLTCL1 EEF1A1P9 GSR H3C4
SLC25A15 EEF1A1P36 SLC9A6 ZNF354B LEKR1 NBAS FRRS1 ATG16L1 ZYG11B DDX49 POLR1B RP1-273G13.1 MTRNR2L4 HAVCR1 DNAH14 RP11-229M1.2 RPS10-NUDT3 RRM2B GLUD1 JMJD4 GRPEL1 EEF1GP1 HADHA GLRX2 VMA21
UROS SLC2A6 AARS2 ATP6V1A UQCRFS1P1 UBASH3B ZNF35 ZNF124 RPL32P29 ATP5PD STARD4 RRP9 SRXN1 RP11-111H13.1 CTD-2184D3.1 LETM1 COQ2 TTI1 KDM1A NR1H3 FAR2 DCTN4 ZNF17 NF2 PPAT
RPUSD2 FANCB POLH IBTK HSPA8P5 RP11-728K20.1 PRPSAP2 SGO1 HPS6 OGFOD1 ACY1 C19orf67 AP000350.10 PCDHGA1 KBTBD6 MRPS16 AL021546.6 ZMAT5 FERRY3 FASTKD2 PLLP ZSCAN5A ABCF2 HSPA4L EIF4A1P4
FRMD8 RPS2P32 SNPH AQP11 ARMC8 LETM1P2 TPI1P2 RPL7L1P3 QRICH2 CLCA2 RP11-343H5.4 DDIT4L BEST1 DUS2 WARS2 HSPA8P1 FAM216A SIL1 GAS2L2 HLCS GLYCTK POLR2B EEF1A1P28 CIAPIN1 MRPS36P1
NME1 OXSM ANKRD19P SLC7A5P2 RP11-278L15.6 EI24 ALKBH1 H2BP1 HTATSF1P2 ATP5PB TALDO1 EBP SNRNP40 ESRRA NRSN1 RXRG ZNF772 TRMT10C SLC16A1 MRPL44 MTFR1 SUCLA2P1 AKR1E2 RHNO1 DCAF13
AP3B2 OMA1 NDUFS1 GFM2 FASTKD4 TMEM101 RP11-267J23.1 ZNF543 PRKAR2A FHAD1 LGALS12 PCYT2 GXYLT2 C1orf74 ACAT2 TIMM22 GTPBP4 S1PR3 LGR6 EEF1A1P42 SHC1 CTA-351J1.1 RP4-765C7.2 PINX1 AC114755.7
URB1 SNTB1 PCCB TBCC RP11-589F5.4 FAM86GP CARNMT1 STYX CASP7 MTFP1 RSPH9 RTL9 FNDC4 MTRNR2L5 SNAP47 GTF2H3 ELOA ALAS1 ENOX1 APOC1P1 SNX29P1 KLHL11 CACUL1 POLR3B TMX2

Transcription factor: ZNF485 (zinc finger protein 485)
